# ZC3H12D

Organism: Homo sapiens
Source: miEAA, miRTarBase mature

microRNAs (33):
hsa-miR-1291 hsa-miR-1302 hsa-miR-328-3p hsa-miR-3611 hsa-miR-4292 hsa-miR-4298 hsa-miR-4447 hsa-miR-4472 hsa-miR-4493 hsa-miR-511-3p hsa-miR-518a-3p hsa-miR-518b hsa-miR-518c-3p hsa-miR-518d-3p hsa-miR-518f-3p hsa-miR-605-3p hsa-miR-6126 hsa-miR-663b hsa-miR-6751-5p hsa-miR-6752-5p hsa-miR-6775-3p hsa-miR-6791-5p hsa-miR-6803-5p hsa-miR-6815-5p hsa-miR-6818-5p
hsa-miR-6835-5p hsa-miR-6842-5p hsa-miR-6851-3p hsa-miR-6865-5p hsa-miR-6867-5p hsa-miR-7110-5p hsa-miR-874-5p hsa-miR-92a-2-5p
